GO term: gamma-aminobutyric acid transport
Species: Escherichia coli K-12
Database: Gene Ontology annotations
Description: The directed movement of gamma-aminobutyric acid (GABA, 4-aminobutyrate), an amino acid which acts as a neurotransmitter in some organisms, into, out of or within a cell, or between cells, by means of some agent such as a transporter or pore.
Identifier: GO:0015812
Synonyms: 4-aminobutanoate transport; 4-aminobutyrate transport; GABA transport
Parent terms: is a amino acid transport; is a carboxylic acid transport; is a nitrogen compound transport
Aspect: biological process
Evidence codes: IEA electronic annotation; IMP mutant phenotype

Genes annotated directly (1):
- gabP (4-aminobutanoate:H(+) symporter): acts upstream of or within, IMP PMID:8297211 | involved in, IEA
